epididymitis
Danio rerio, Alliance of Genome Resources disease annotations

Inflammation of the EPIDIDYMIS. Its clinical features include enlarged epididymis, a swollen SCROTUM; PAIN; PYURIA; and FEVER. It is usually related to infections in the URINARY TRACT, which likely spread to the EPIDIDYMIS through either the VAS DEFERENS or the lymphatics of the SPERMATIC CORD.

Identifier: DOID:9402
Synonyms: epididymitides
Parent terms: is a epididymis disease
Evidence codes: IEA electronic annotation

Associated genes (3):
- il1b (interleukin 1, beta): marker via orthology, IEA based on Il1b (Rno)
- il6 (interleukin 6 (interferon, beta 2)): marker via orthology, IEA based on Il6 (Rno)
- tnfa (tumor necrosis factor a (TNF superfamily, member 2)): marker via orthology, IEA based on Tnf (Rno)
